Compound: selexipag
Species: Homo sapiens
Database: DrugCentral

Targets (4):
- PTGDR (prostaglandin D2 receptor): pEC50 7; gpcr
- PTGER2 (prostaglandin E receptor 2): agonist; pKi 5.24; gpcr
- PTGER4 (prostaglandin E receptor 4): agonist; pKi 5.31; gpcr
- PTGIR (prostaglandin I2 receptor): agonist; mechanism of action; pKi 7.699; gpcr
